quercetin 3-O-beta-(2''-galloyl)-rhamnopyranoside
Homo sapiens, Harmonizome dataset CTD Gene-Chemical Interactions

Link: http://ctdbase.org/detail.go?type=chem&acc=C523166
Set type: chemical
Association: gene-chemical associations by manual literature curation
Measurement: association by literature curation

Genes (16):
- CASP8 (caspase 8)
- BAX (BCL2 associated X, apoptosis regulator)
- CASP3 (caspase 3)
- BCL2L1 (BCL2 like 1)
- NFKB1 (nuclear factor kappa B subunit 1)
- NOS2 (nitric oxide synthase 2)
- CASP9 (caspase 9)
- BCL2 (BCL2 apoptosis regulator)
- PARP1 (poly(ADP-ribose) polymerase 1)
- BID (BH3 interacting domain death agonist)
- TNFSF10 (TNF superfamily member 10)
- CYCS (cytochrome c, somatic)
- TP53 (tumor protein p53)
- RELA (RELA proto-oncogene, NF-kB subunit)
- BIRC5 (baculoviral IAP repeat containing 5)
- VDAC1 (voltage dependent anion channel 1)
